# exonucleolytic trimming to generate mature 3'-end of 5.8S rRNA from tricistronic rRNA transcript (SSU-rRNA, 5.8S rRNA, LSU-rRNA)

Organism: Drosophila melanogaster
Source: Gene Ontology annotations
Aspect: biological process
Evidence codes: IBA biological aspect of ancestor; IEA electronic annotation

Exonucleolytic digestion of a pre-rRNA molecule to generate the mature 3'-end of a 5.8S rRNA molecule derived from an originally tricistronic pre-rRNA transcript that contained the Small Subunit (SSU) rRNA, the 5.8S rRNA, and the Large Subunit (LSU) rRNA in that order from 5' to 3' along the primary transcript.

Genes annotated directly (1):
- Rrp6 (Rrp6): involved in, IEA; IBA

Genes annotated directly: involved in, IBA (6):
- Csl4 (Csl4)
- Rrp4 (Rrp4)
- Rrp40 (Ribosomal RNA processing 40)
- Rrp42 (Rrp42)
- Rrp45 (Rrp45)
- Snp (Snipper)

Identifier: GO:0000467
Parent terms: is a rRNA 3'-end processing; part of maturation of 5.8S rRNA from tricistronic rRNA transcript (SSU-rRNA, 5.8S rRNA, LSU-rRNA)
